# serine-type peptidase activity

Organism: Aspergillus nidulans FGSC A4
Source: Gene Ontology annotations
Aspect: molecular function
Evidence codes: IEA electronic annotation

Catalysis of the hydrolysis of peptide bonds in a polypeptide chain by a catalytic mechanism that involves a catalytic triad consisting of a serine nucleophile that is activated by a proton relay involving an acidic residue (e.g. aspartate or glutamate) and a basic residue (usually histidine).

Genes annotated directly: enables, IEA (20):
- ANIA_10198 (oligopeptidase family protein)
- ANIA_06448 (protein pkbA)
- ANIA_10030 (S8 family peptidase)
- ANIA_02194 (S8 family peptidase)
- ANIA_03020 (uncharacterized protein)
- ANIA_04286 (uncharacterized protein)
- kexB (kexin KEX2)
- dpp4
- dapB (protein ste13)
- ANIA_03149 (putative mitochondrial inner membrane protease subunit Imp2)
- ANIA_07159 (S53 family peptidase)
- ANIA_09122 (uncharacterized protein)
- dpp5
- alp1
- ANIA_06841 (putative mitochondrial inner membrane protease subunit 1)
- ANIA_03407 (trypsin-like serine peptidase)
- ANIA_09372 (uncharacterized protein)
- ANIA_05432 (alpha/beta hydrolase)
- ANIA_07201 (S53 family peptidase)
- ANIA_01320 (alpha/beta hydrolase)

Further genes annotated to more specific terms (16):
ANIA_02972, AN0122, ANIA_07231, pim1, cpyA, kex1, ANIA_10900, sec11, cp1, sxa2, rbd2, ANIA_01426, ANIA_01372, ANIA_10673, ANIA_02366, AN10929

Identifier: GO:0008236
Parent terms: is a peptidase activity; is a serine hydrolase activity
Child terms with annotated genes: serine-type endopeptidase activity (20); serine-type exopeptidase activity (10)
